# NME2 (NME/NM23 nucleoside diphosphate kinase 2)

Organism: Homo sapiens
Source: DoRothEA, low-confidence levels D and E
Confidence scale: A (highest, curated) to E (lowest, predicted from motifs or co-expression)

Confidence D, positive mode of regulation (476):
ABCA13, AC005276.1, AC007106.1, AC007131.2, AC008173.1, AC010983.1, AC011288.2, AC012593.1, AC016768.1, AC018359.3, AC064875.2, AC074391.1, AC138623.1, ACOXL, ACTG1P22, ADAMTS18, ADAMTSL1, ADARB2, ADCY2, ADGRB3, ADGRL2, ADGRL3, ADGRV1, AFF3, AGAP1,
AGMO, AJAP1, AKAP6, ALCAM, ALDH1A2, ALK, ANGPT1, ANK3, ANKFN1, ANKS1B, ANO2, ARB2A, ARHGAP15, ARHGAP24, ARHGAP26, ARHGEF28, ARID1B, ARID5B, ARMC10P1, ARPP21, ASAP1, ATP10B, ATP2B2, ATRNL1, AUTS2,
BANK1, BCAS3, BHLHE40, BNC2, BRINP1, CA10, CACNA1A, CACNA1C, CACNA1D, CACNA2D1, CACNA2D3, CACNB2, CADM2, CADPS, CADPS2, CALN1, CAMKMT, CASC15, CASC18, CBLB, CCDC171, CCDC178, CCSER1, CDH12, CDH18,
CDH20, CDH8, CDH9, CDK14, CEP112, CEP128, CHN1, CHN2, CHRM3, CIT, CLASP2, CNBD1, CNTN3, CNTN4, CNTN5, CNTNAP2, CNTNAP5, COL14A1, COL1A2, COL22A1, CPNE4, CPNE8, CPS1, CREB5, CSMD1,
CSMD3, CTBS, CTD, CTNNA2, CTNNA3, CTNND2, CUX2, CYP51A1P1, DAB1, DCC, DCDC1, DGKB, DGKG, DGKI, DIO2, DIRC3, DLEU1, DLG2, DMD, DMXL2, DNAH11, DNAH14, DNAH7, DNAH9, DOCK1,
DOCK10, DOCK2, DOK5, DPP10, DPP6, DST, DTNA, DUX4L52, DYNC1I1, DYNC2H1, DYSF, EBF1, EFNA5, EGLN3, EMCN, ENOX2, EPHA6, EPHB1, ERBB4, ERC1, ERC2, ERG, ESR1, ESRRG, ETV6,
EXOC4, EXOC6B, EYS, FAM135B, FAM184A, FGF12, FGF13, FGGY, FHIT, FHOD3, FIGN, FILIP1L, FMN2, FOCAD, FOXP1, FOXP2, FRMD3, FRMD4A, FSTL5, FTO, FYN, GABBR2, GABRG2, GADL1, GALNT13,
GALNT14, GALNT17, GALNTL6, GAS7, GHR, GLI3, GLIS3, GMDS, GPM6A, GRAMD1B, GRB14, GRIA1, GRID2, GRIK2, GRIN2A, GRIN2B, GRIP1, GRM7, GRM8, GSE1, GYG1P2, HDAC9, HIVEP3, HMCN1, HNF4G,
HNRNPA1P57, IGF1R, IMMP2L, INPP4B, IQCJ, ITPR1, ITPR2, JAZF1, KALRN, KC6, KCNH7, KCNH8, KCNIP4, KCNMA1, KCNQ3, KDM4C, KIAA1217, KIAA1328, KSR2, LARGE1, LDB2, LETR1, LIMCH1, LINC00511, LINC00540,
LINC00871, LINC00923, LINC01088, LINC01121, LINC01122, LINC01322, LINC01376, LINC01435, LINC01470, LINC01505, LINC01515, LINC01695, LINC01724, LINC01933, LINC01950, LINC02055, LINC02089, LINC02145, LINC02147, LINGO1, LINGO2, LPP, LRBA, LRMDA, LRP1B,
LRP2, LRRTM4, LSAMP, MACROD2, MAD1L1, MAGI1, MAGI2, MALRD1, MAP2, MARCHF1, MARK2P15, MAST4, MBD5, MCTP1, MCTP2, MDGA2, MECOM, MEF2C, MGAT4C, MICAL2, MID1, MIR100HG, MIR302F, MIR3681HG, MIR4300HG,
MIR99AHG, MITF, MPPED2, MSI2, MSR1, MTHFD2P1, MYC, MYO16, MYO1B, MYRIP, MYT1L, NAALADL2, NAV2, NBAS, NCALD, NCAM2, NEDD4L, NEGR1, NELL2, NEO1, NFASC, NFIA, NKAIN2, NLGN1, NLGN4X,
NPAS3, NRCAM, NRG1, NRG3, NRP2, NRXN1, NRXN3, NTM, NTNG1, NTRK3, NXPH1, OFCC1, OXR1, PACRG, PAM, PAPPA2, PARD3B, PCDH15, PCDH19, PCDH7, PCLO, PCNX2, PCSK2, PCSK5, PDE1A,
PDE1C, PDE4B, PDE4D, PDZRN4, PEPD, PHACTR1, PHLDB2, PIEZO2, PIP4K2A, PLCB1, PLCB4, PLCL1, PLXNA4, POU6F2, PPFIA2, PPP2R2B, PREX1, PRKAG2, PRKCE, PRKCH, PRKD1, PRKG1, PRKN, PRPF31, PSD3,
PTK2, PTPRD, PTPRM, PTPRT, PVT1, QTMAN, RAD51B, RALYL, RAP1BP2, RAPGEF4, RAPGEF5, RBFOX1, RBFOX3, RBM19, RBM48P1, RBMS1, RBMS3, RBPJ, RELN, REPS2, RERGL, RFTN1, RGS6, RIMS2, RN7SL802P,
RNA5SP189, RNA5SP291, RNA5SP322, RNA5SP326, RNF150, RNU6-1, ROBO1, ROBO2, RORB, RPGR, RUNX1, RYR2, RYR3, SATB1, SCAPER, SDK1, SEM1, SEMA3A, SEMA6A, SEMA6D, SERGEF, SGCD, SGCZ, SHANK2, SHISA9,
SIPA1L1, SIPA1L3, SLC35F1, SLC60A2P1, SLC8A1, SLCO3A1, SLIT2, SLIT3, SMARCA2, SMYD3, SND1, SNTG1, SOCS5P1, SORCS1, SORCS3, SOX2, SOX5, SOX6, SOX9, SPAG16, SPAG17, SPIDR, SPOCK1, SSBP2, SV2B,
SYT1, TACC2, TAFA1, TAFA2, TCF12, TCF4, TEAD1, TENM1, TENM2, TENM4, TEX41, TG, THSD7A, THSD7B, TLN2, TMC1, TMEM108, TMEM117, TMEM132B, TMEM232, TMTC1, TNS3, TPRG1, TRAPPC9, TRIO,
TRPM3, TRPS1, TTLL5, TUSC3, UNC13C, UNC5D, UNC80, USH2A, UTRN, VAV3, WDR72, WSCD1, XIRP2, XYLT1, Y_RNA.781, ZBTB16, ZBTB20, ZFPM2, ZMIZ1, ZNF365, ZNF385B, ZNF385D, ZNF407, ZNF423, ZNF536,
ZPLD1
